Organism: Mus musculus
Source: miEAA, miRWalk GO mature

microRNAs (4):
mmu-miR-124-3p, mmu-miR-148a-3p, mmu-miR-26a-5p, mmu-miR-324-3p

microRNA set: GO0046500 s adenosylmethionine metabolic process
